developmental and epileptic encephalopathy 4
Xenopus tropicalis, Alliance of Genome Resources disease annotations

A developmental and epileptic encephalopathy characterized by onset of tonic seizures in early infancy and severely impaired psychomotor development that has material basis in heterozygous mutation in the STXBP1 gene on chromosome 9q34.1.

Identifier: DOID:0080436
Synonyms: DEE4; early infantile epileptic encephalopathy 4; EIEE4; STXBP1-related disorder
Parent terms: is a early infantile epileptic encephalopathy; is a autosomal dominant disease; is a developmental and epileptic encephalopathy
Evidence codes: IEA electronic annotation

Associated genes (2):
- stxbp1 (syntaxin binding protein 1): implicated via orthology, IEA based on Rop (Dme), STXBP1 (Hsa)
- stxbp2 (syntaxin binding protein 2): implicated via orthology, IEA based on Rop (Dme)
